Na K ATPase Inhibitor
Homo sapiens, Enrichr library MAGMA Drugs and Diseases

Set type: genes mapped to variants associated with a trait
Resource: https://github.com/nybell/drugsets/tree/main/DATA/GENESETS

Genes (9):
ATP1B3, FXYD2, ATP1B1, ATP1A4, ATP1A2, ATP1B2, AR, ATP1A3, ATP1A1
